Growth Disorders
Homo sapiens, DisGeNET, all sources

UMLS: C0018273
Class: Pathologic Function

Score 0.3 or more (36):
ACHE, AHR, ATP7A, ATRX, AVPR2, BUB1B, CBL, CYP1A2, DNMT3A, LPAR1, ERCC6, FGD1, GH1, HMOX1, IDH2, IGF1R, IGF2, IGFALS, KCNMA1, LTBP3, NPPC, PIK3CA, PTHLH, TBX15, H4C3,
ADAMTSL2, PQBP1, RAI1, TINF2, AFF4, SECISBP2, RNF135, CNTN4, RAB40AL, SH3PXD2B, MIR17HG

Score 0.1 to 0.3 (1):
- JAK2 (Janus kinase 2)

Score below 0.1, mostly text-mined (2):
- IGF1 (insulin like growth factor 1)
- PROP1 (PROP paired-like homeobox 1)
